# spermatogenic failure 5

Organism: Homo sapiens
Source: DISEASES (Jensen lab), knowledge channel; confidence from 1 to 5

A spermatogenic failure that is characterized by autosomal recessive inheritance of large-headed, multiflagellar, polyploid spermatozoa that has material basis in mutation in the AURKC gene on chromosome 19q13.

Genes annotated directly (1):
- AURKC (aurora kinase C): confidence 5, MedlinePlus

Identifier: DOID:0070183
Synonyms: Infertility associated with multi-tailed spermatozoa and excessive deoxyribonucleic acid; infertility associated with multi-tailed spermatozoa and excessive DNA; infertility associated with multitailed spermatozoa and excessive DNA; macrocephalic sperm head syndrome; male infertility due to macrozoospermia; male infertility with large-headed, multiflagellar, polyploid spermatozoa
Parent terms: is a autosomal recessive disease; is a spermatogenic failure
